# telomere maintenance

Organism: Macaca mulatta
Source: Gene Ontology annotations
Aspect: biological process
Evidence codes: IBA biological aspect of ancestor; IEA electronic annotation

Any process that contributes to the maintenance of proper telomeric length and structure by affecting and monitoring the activity of telomeric proteins, the length of telomeric DNA and the replication and repair of the DNA. These processes includes those that shorten, lengthen, replicate and repair the telomeric DNA sequences.

Genes annotated directly (2):
- XRCC5 (X-ray repair cross complementing 5): involved in, IEA; IBA
- XRCC6 (X-ray repair cross complementing 6): involved in, IEA; IBA

Genes annotated directly: involved in, IEA (32):
TFPT TERF2IP DSP NFRKB ERCC1 PIF1 STN1 EME2 INO80 RUVBL1 CTC1 YY1 TERF1 TERF2 INO80C SLC25A16 NHEJ1 RPA2 ERCC4 TERT RAD51D RAD50 NBN ACTL6A ACD
SP100 INO80D RTEL1 ZNF827 APEX1 MUS81 POT1

Genes annotated directly: involved in, IBA (7):
- DCLRE1C (DNA cross-link repair 1C)
- MRE11 (MRE11 homolog, double strand break repair nuclease)
- ATR (ATR serine/threonine kinase)
- LRRC34 (leucine rich repeat containing 34)
- PRKDC (protein kinase, DNA-activated, catalytic subunit)
- ATM (ATM serine/threonine kinase)
- RAD52 (RAD52 homolog, DNA repair protein)

Genes annotated directly: involved in, IBA; IEA (6):
- BLM (BLM RecQ like helicase)
- DCLRE1B (DNA cross-link repair 1B)
- F6YRS3
- RIF1 (replication timing regulatory factor 1)
- WRN (WRN RecQ like helicase)
- ZNF365 (zinc finger protein 365)

Further genes annotated to more specific terms (28):
- A0A1D5QRA2
- A0A5F7ZUD2
- BRCA2 (BRCA2 DNA repair associated)
- DKC1 (dyskerin pseudouridine synthase 1)
- DNA2 (DNA replication helicase/nuclease 2)
- GAR1 (GAR1 ribonucleoprotein)
- HMBOX1 (homeobox containing 1)
- HSP90AA1 (heat shock protein 90 alpha family class A member 1)
- HSP90AB1 (heat shock protein 90 alpha family class B member 1)
- NHP2 (NHP2 ribonucleoprotein)
- NOP10 (NOP10 ribonucleoprotein)
- NSMCE2 (NSE2 (MMS21) homolog, SMC5-SMC6 complex SUMO ligase)
- PCNA (proliferating cell nuclear antigen)
- PPP1CA (protein phosphatase 1 catalytic subunit alpha)
- PTGES3 (prostaglandin E synthase 3)
- RAD51 (RAD51 recombinase)
- RAD51C (RAD51 paralog C)
- RPA1 (replication protein A1)
- SLX1A (structure-specific endonuclease subunit SLX1A)
- SLX4 (SLX4 structure-specific endonuclease subunit)
- SMC6 (structural maintenance of chromosomes 6)
- TEP1 (telomerase associated protein 1)
- TINF2 (TERF1 interacting nuclear factor 2)
- UPF1 (UPF1 RNA helicase and ATPase)
- WRAP53 (WD repeat containing antisense to TP53)
- XRCC1 (X-ray repair cross complementing 1)
- XRCC3 (X-ray repair cross complementing 3)
- ZBTB48 (zinc finger and BTB domain containing 48)

Identifier: GO:0000723
Parent terms: is a DNA metabolic process; is a telomere organization
Child terms with annotated genes: telomere maintenance via recombination (11); telomere maintenance via telomere lengthening (25); telomere capping (12); telomeric loop formation (2); telomere maintenance via semi-conservative replication (5); telomere maintenance in response to DNA damage (9); telomeric loop disassembly (7); telomere maintenance via telomere trimming (5)
